# choline theophyllinate

Organism: Rattus norvegicus
Source: DrugCentral

Targets (4):
- Adora2b (adenosine A2B receptor): pKi 5.88; gpcr
- Adora2a (adenosine A2a receptor): pKi 5.17; gpcr
- Adora1 (adenosine A1 receptor): pKi 6.15; gpcr
- Adora3 (adenosine A3 receptor): pKi 4.07; gpcr
